Adam22
Mus musculus, miEAA, miRTarBase mature

microRNAs (5):
- mmu-miR-181a-5p
- mmu-miR-301b-3p
- mmu-miR-30e-5p
- mmu-miR-340-5p
- mmu-miR-425-5p
